# nephronophthisis 14

Organism: Xenopus laevis
Source: Alliance of Genome Resources disease annotations
Evidence codes: IEA electronic annotation

A nephronophthisis that has material basis in homozygous mutation in the ZNF423 gene on chromosome 16q12.1.

Associated genes (2):
- znf423.S (zinc finger protein 423 S homeolog): implicated via orthology, IEA based on ZNF423 (Hsa)
- znf423.L (zinc finger protein 423 L homeolog): implicated via orthology, IEA based on ZNF423 (Hsa)

Identifier: DOID:0111122
Synonyms: NPHP14
Parent terms: is a Joubert syndrome; is a nephronophthisis
